Organism: Homo sapiens
Source: Enrichr library Rare Diseases GeneRIF ARCHS4 Predictions
Set type: genes associated with a disease
Resource: https://www.ncbi.nlm.nih.gov/gene/about-generif

Genes (200):
PPP1R16B, CD40, DUSP5, SP140, FCER2, IL16, PIM2, SASH3, TFEB, CD53, CD180, IKZF3, MAP4K1, IRAG2, CYTH1, PTK2B, MOB3A, LAT2, SPN, LCP1, IKZF2, INPP5D, RHOH, GPR55, CYBC1,
OAS2, APBB1IP, RFTN1, BATF, CD80, IL21R, MSC, PIK3R6, CD37, SEMA7A, LGALS9, WIPF1, BLK, GPR132, TIFA, DENND1C, IRF5, STAT6, LY75, SLAMF6, RCSD1, HLA-H, CIITA, HLA-DMA, CD19,
HLA-DMB, HLA-DRB3, DOCK2, P2RY10, ENTPD1, PAX5, PTPN6, SYK, PLEK, SPIB, TRAF1, RUNX3, IKZF1, SIPA1, NFKB1, PLEKHA2, BTG1, FCMR, CR2, SYNGR2, ACAP1, HLA-DOA, GPSM3, FMNL3, ST6GAL1,
DOK3, CD79A, CCR7, NRROS, AICDA, XXBAC-BPG246D15.9, ARHGAP17, ISG20, ARHGAP45, NCF1C, TMC8, TLR7, NAPSB, MX2, CCDC88B, FGD2, PTPRCAP, RP11-330H6.5, NIBAN3, SP100, TSPAN33, TNIP1, SP110, TNFRSF14, CH507-9B2.1,
MYO1G, ZBTB32, HLA-DRA, LSP1, POU2AF1, TMC6, PRMT2IP, HLA-B, GPR15, HLA-DQA1, MEF2B, CD226, DUSP2, TBC1D27P, CARMIL2, RAC2, DOCK8, IGHM, CCDC69, TLR10, MX1, CLEC17A, TRAF3, MKNK2, FCGR2B,
CD70, LIMD2, CD22, MAP3K14, WDFY4, P2RX5, FCRLA, NLRC5, CLECL1, PSD4, NFKB2, OAS1, LYN, CD48, CD74, TRIM22, CHI3L2, ANGPTL6, MS4A1, RUBCNL, PIK3AP1, CTSH, CLEC2D, NCF1, LILRB1,
MYO9B, HLA-DPB1, UBALD2, IRF8, IRF7, ANKRD33B, HLA-A, RASAL3, RILPL2, BCL2, MCOLN2, EBI3, HLA-DQB1, TNFRSF8, IRF4, P2RY8, ADPRH, ARHGAP30, HMX3, IL4R, HVCN1, GRAP, LAPTM5, PDCD1, WNT10A,
LPXN, NFKBIE, CORO1A, SLAMF1, RASSF5, STK4, PIK3CD, PPAN-P2RY11, NCKAP1L, HLA-DRB1, CYTIP, TMEM131L, CARD11, CCL22, TAP1, GCSAM, SEPTIN6, TNFSF9, TNFAIP8, CSK, FNBP1, TNFRSF13C, RELB, TNFRSF13B, HCLS1

Set: Immunodeficiency with hyper IgM type 1
